Organism: Homo sapiens
Source: Harmonizome dataset HMDB Metabolites of Enzymes
Set type: metabolite
Association: protein-metabolite associations by manual literature curation
Measurement: association by literature curation

Genes (80):
- ATP9A (ATPase phospholipid transporting 9A)
- PIGV (phosphatidylinositol glycan anchor biosynthesis class V)
- PLCD3 (phospholipase C delta 3)
- PTDSS1 (phosphatidylserine synthase 1)
- PITPNM1 (phosphatidylinositol transfer protein membrane associated 1)
- PITPNA (phosphatidylinositol transfer protein alpha)
- PLCXD2 (phosphatidylinositol specific phospholipase C X domain containing 2)
- PIGN (phosphatidylinositol glycan anchor biosynthesis class N)
- PIGY (phosphatidylinositol glycan anchor biosynthesis class Y)
- PLCB3 (phospholipase C beta 3)
- PIGZ (phosphatidylinositol glycan anchor biosynthesis class Z (Gwada blood group))
- PIK3C3 (phosphatidylinositol 3-kinase catalytic subunit type 3)
- PIGO (phosphatidylinositol glycan anchor biosynthesis class O)
- PIGC (phosphatidylinositol glycan anchor biosynthesis class C)
- ATP8A2 (ATPase phospholipid transporting 8A2)
- PLSCR4 (phospholipid scramblase 4)
- PIGW (phosphatidylinositol glycan anchor biosynthesis class W)
- PLCB2 (phospholipase C beta 2)
- ATP11B (ATPase phospholipid transporting 11B (putative))
- PITPNM3 (PITPNM family member 3)
- PLCXD1 (phosphatidylinositol specific phospholipase C X domain containing 1)
- INPP5D (inositol polyphosphate-5-phosphatase D)
- PLCE1 (phospholipase C epsilon 1)
- PREX1 (phosphatidylinositol-3,4,5-trisphosphate dependent Rac exchange factor 1)
- PIK3CD (phosphatidylinositol-4,5-bisphosphate 3-kinase catalytic subunit delta)
- PIGT (phosphatidylinositol glycan anchor biosynthesis class T)
- ATP8A1 (ATPase phospholipid transporting 8A1)
- PIK3CB (phosphatidylinositol-4,5-bisphosphate 3-kinase catalytic subunit beta)
- PIGQ (phosphatidylinositol glycan anchor biosynthesis class Q)
- PLCZ1 (phospholipase C zeta 1)
- PIGX (phosphatidylinositol glycan anchor biosynthesis class X)
- ASAP1 (ArfGAP with SH3 domain, ankyrin repeat and PH domain 1)
- PIP4P2 (phosphatidylinositol-4,5-bisphosphate 4-phosphatase 2)
- PIP4P1 (phosphatidylinositol-4,5-bisphosphate 4-phosphatase 1)
- PLSCR2 (phospholipid scramblase 2)
- PLSCR5 (phospholipid scramblase family member 5)
- PIGG (phosphatidylinositol glycan anchor biosynthesis class G (EMM blood group))
- PIGA (phosphatidylinositol glycan anchor biosynthesis class A)
- PIK3CG (phosphatidylinositol-4,5-bisphosphate 3-kinase catalytic subunit gamma)
- PLCH1 (phospholipase C eta 1)
- ACAP1 (ArfGAP with coiled-coil, ankyrin repeat and PH domains 1)
- PIGH (phosphatidylinositol glycan anchor biosynthesis class H)
- ATP10D (ATPase phospholipid transporting 10D (putative))
- PLCXD3 (phosphatidylinositol specific phospholipase C X domain containing 3)
- PLCG2 (phospholipase C gamma 2)
- PLCG1 (phospholipase C gamma 1)
- PTEN (phosphatase and tensin homolog)
- PIK3CA (phosphatidylinositol-4,5-bisphosphate 3-kinase catalytic subunit alpha)
- CAVIN2 (caveolae associated protein 2)
- PIGU (phosphatidylinositol glycan anchor biosynthesis class U)
- PIGF (phosphatidylinositol glycan anchor biosynthesis class F)
- PITPNB (phosphatidylinositol transfer protein beta)
- ATP11C (ATPase phospholipid transporting 11C (ATP11C blood group))
- ATP8B1 (ATPase phospholipid transporting 8B1)
- PLSCR1 (phospholipid scramblase 1)
- PLCB1 (phospholipase C beta 1)
- PTDSS2 (phosphatidylserine synthase 2)
- PITPNM2 (phosphatidylinositol transfer protein membrane associated 2)
- PISD (phosphatidylserine decarboxylase)
- PLA1A (phospholipase A1 member A)
- PLTP (phospholipid transfer protein)
- ATP11A (ATPase phospholipid transporting 11A)
- ATP10B (ATPase phospholipid transporting 10B (putative))
- PIGS (phosphatidylinositol glycan anchor biosynthesis class S)
- PLCD4 (phospholipase C delta 4)
- PIGM (phosphatidylinositol glycan anchor biosynthesis class M)
- ATP10A (ATPase phospholipid transporting 10A (putative))
- PLEKHA8 (pleckstrin homology domain containing A8)
- TPTE2 (transmembrane phosphoinositide 3-phosphatase and tensin homolog 2)
- ATP8B2 (ATPase phospholipid transporting 8B2)
- INPPL1 (inositol polyphosphate phosphatase like 1)
- PLCD1 (phospholipase C delta 1)
- ATP8B3 (ATPase phospholipid transporting 8B3)
- PLCB4 (phospholipase C beta 4)
- PIGL (phosphatidylinositol glycan anchor biosynthesis class L)
- PIGB (phosphatidylinositol glycan anchor biosynthesis class B)
- PITPNC1 (phosphatidylinositol transfer protein cytoplasmic 1)
- PLCH2 (phospholipase C eta 2)
- ATP8B4 (ATPase phospholipid transporting 8B4 (putative))
- PLSCR3 (phospholipid scramblase 3)

Gene set: PIP2(16:0/22:4(10Z,13Z,16Z,19Z))
Link: http://www.hmdb.ca/metabolites/HMDB10047
